GO term: DNA replication, removal of RNA primer
Species: Danio rerio
Database: Gene Ontology annotations
Description: Removal of the Okazaki RNA primer from the lagging strand of replicating DNA, by a combination of the actions of DNA polymerase, DNA helicase and an endonuclease.
Identifier: GO:0043137
Synonyms: Okazaki initiator RNA removal
Parent terms: is a RNA catabolic process; part of DNA replication
Aspect: biological process
Evidence codes: IBA biological aspect of ancestor; IEA electronic annotation

Genes annotated directly (2):
- fen1 (flap structure-specific endonuclease 1): involved in, IEA
- rnaseh1 (ribonuclease H1): involved in, IBA
